GO term: NAD+ binding
Species: Candida tropicalis MYA-3404
Database: Gene Ontology annotations
Description: Binding to the oxidized form, NAD, of nicotinamide adenine dinucleotide, a coenzyme involved in many redox and biosynthetic reactions.
Identifier: GO:0070403
Synonyms: NAD (oxidized) binding; oxidized NAD binding; oxidized nicotinamide adenine dinucleotide binding
Parent terms: is a anion binding; is a NAD binding
Aspect: molecular function
Evidence codes: IEA electronic annotation

Genes annotated directly: enables, IEA (5):
- CTRG_04673 (uncharacterized protein)
- HST1 (histone deacetylase)
- HST2 (histone deacetylase)
- HST3 (NAD-dependent histone deacetylase)
- SIR2 (Sir2p)
